Organism: Homo sapiens
Source: DSigDB
Evidence: approved drug, PubChem bioassay activity

Targets (1):
- STK33 (serine/threonine kinase 33)

Compound: propiomazine
